# hallucinogen dependence

Organism: Homo sapiens
Source: Harmonizome dataset DISEASES Text-mining Gene-Disease Association Evidence Scores
Set type: disease
Association: gene-disease associations from automated text-mining of biomedical literature
Measurement: association by text-mining

A drug dependence that involves the continued use of hallucinogenic drugs despite problems related to use of the substance. (Human Disease Ontology, DOID_9977)

Genes (21):
- CNR1 (cannabinoid receptor 1)
- ANKFN1 (ankyrin repeat and fibronectin type III domain containing 1)
- FAAH (fatty acid amide hydrolase)
- HCRTR2 (hypocretin receptor 2)
- GABRA2 (gamma-aminobutyric acid type A receptor subunit alpha2)
- CHRM5 (cholinergic receptor muscarinic 5)
- HCRTR1 (hypocretin receptor 1)
- ADGRL4 (adhesion G protein-coupled receptor L4)
- PATE1 (prostate and testis expressed 1)
- HCRT (hypocretin neuropeptide precursor)
- NRG1 (neuregulin 1)
- AIM2 (absent in melanoma 2)
- CHRNA5 (cholinergic receptor nicotinic alpha 5 subunit)
- MEGF6 (multiple EGF like domains 6)
- FOSB (FosB proto-oncogene, AP-1 transcription factor subunit)
- PENK (proenkephalin)
- COMT (catechol-O-methyltransferase)
- MPIG6B (megakaryocyte and platelet inhibitory receptor G6b)
- FGD1 (FYVE, RhoGEF and PH domain containing 1)
- DRD2 (dopamine receptor D2)
- ABCB1 (ATP binding cassette subfamily B member 1)
